Bosley-Salih-Alorainy syndrome
Homo sapiens, GenCC gene-disease validity submissions

Identifier: MONDO:0019075

Genes (1):
- HOXA1 (homeobox A1): supportive (autosomal recessive, Orphanet) PMID:17875913
